Organism: Homo sapiens
Source: GenCC gene-disease validity submissions

Genes (1):
- FGFR1 (fibroblast growth factor receptor 1): moderate (autosomal dominant, Ambry Genetics); strong (autosomal dominant, Ambry Genetics); moderate (autosomal dominant, ClinGen) PMID:21479780 PMID:23812909; supportive (autosomal dominant, Orphanet) PMID:23812909; 3 more

Disease: Hartsfield-Bixler-Demyer syndrome
Identifier: MONDO:0014196
